Organism: Homo sapiens
Source: DSigDB
Evidence: PubChem bioassay activity

Targets (6):
- AHR (aryl hydrocarbon receptor): Potency 6.4001 uM; AhR Potency (uM) 7.462 uM
- AR (androgen receptor): Ratio Potency (uM) 7.81884 uM; Potency 28.5883 uM
- ESR1 (estrogen receptor 1): Ratio Potency (uM) 4.57156 uM; Potency 9.0404 uM; Potency 20.4084 uM; Potency 64.0013 uM
- NFE2L2 (NFE2 like bZIP transcription factor 2): Potency 2.0239 uM; Ratio Potency (uM) 2.35969 uM
- NR1H4 (nuclear receptor subfamily 1 group H member 4)
- NR3C1 (nuclear receptor subfamily 3 group C member 1): Potency 11.4765 uM

Compound: 3,3'-DICHLOROBENZIDINE
